septohippocampal nucleus
Mus musculus, Alliance of Genome Resources curated wild-type expression

Identifier: EMAPA:35768
Parent terms: is a septal nucleus
Aspect: anatomical structure

Genes expressed here (5):
- Adam11 (a disintegrin and metallopeptidase domain 11): (TS28, RNA in situ) PMID:12088751
- Epha5 (Eph receptor A5): (TS28, knock-in reporter) PMID:19326470
- Phactr2 (phosphatase and actin regulator 2): (TS28, RNA in situ) PMID:22766235
- Prkcd (protein kinase C, delta): (TS28, RNA in situ) PMID:1477958
- Spire1 (spire type actin nucleation factor 1): (TS28, RNA in situ) PMID:20723621
